# Chd7 (chromodomain helicase DNA binding protein 7)

Organism: Mus musculus
Source: TFLink, small- and large-scale evidence

Targets (2702):
1700001O22Rik, 1700064H15Rik, 1810049J17Rik, 2310057M21Rik, 2810408A11Rik, 3110070M22Rik, 4833439L19Rik, 4930558K02Rik, 4933427D14Rik, 6430548M08Rik, 6430550D23Rik, 6820408C15Rik, 9430015G10Rik, 9530068E07Rik, A730049H05Rik, AA474408, Aaas, Aacs, Aamdc, Aamp, Aars2, Aarsd1, Aatf, Abat, Abcf1,
Abcf2, Abcg1, Abcg2, Abhd11, Abhd15, Abhd17a, Abhd18, Abhd2, Abhd8, Abi2, Abr, Abt1, Abtb1, Acaa1a, Acaca, Accs, Acer2, Acin1, Aco2, Acot12, Acp1, Acsl3, Acss1, Actb, Actl6a,
Actn4, Actr3, Actr8, Adam17, Adam5, Adamts1, Adamts17, Adar, Adck2, Add3, Adgra1, Adgra2, Adgrl1, Adgrl2, Adgrl3, Adk, Adnp, Adprm, Adrm1, Aebp2, Aen, Afap1l1, Aff4, Afg2a, Agfg1,
Agk, Agpat4, Agtpbp1, Agtrap, Ahctf1, Aida, Aif1l, Aimp1, Akap1, Akap13, Akap8, Akirin1, Akna, Akr1b1, Akr1b10, Akt2, Alad, Alcam, Aldh18a1, Aldh4a1, Aldh6a1, Aldh7a1, Alg12, Alg14, Alg8,
Alk, Alkbh3, Alkbh5, Alyref2, Ambra1, Amd1, Amn1, Amt, Anapc13, Anapc16, Anapc7, Angel1, Angel2, Angptl2, Ank1, Ank2, Ankhd1, Ankle2, Ankrd13c, Ankrd40, Anks3, Ano10, Ano6, Anxa11, Anxa7,
Ap1g1, Ap1s1, Ap2a1, Ap3d1, Ap3m1, Ap5s1, Apc, Apc2, Apeh, Apex1, Aph1a, Aph1b, Api5, Apip, Apmap, Apobec1, Aqr, Arf1, Arf2, Arfgap1, Arfgap2, Arfrp1, Arhgap1, Arhgap11a, Arhgap12,
Arhgap17, Arhgap19, Arhgap20, Arhgap21, Arhgap24, Arhgap26, Arhgap31, Arhgap35, Arhgef1, Arhgef19, Arhgef26, Arid1a, Arid4a, Arid4b, Arih1, Arl16, Arl8b, Armc8, Armcx1, Armh3, Armh4, Arnt, Arpp21, Arrdc2, Arrdc4,
Asah1, Asap1, Asb1, Asb15, Asb3, Asb7, Ascc1, Asl, Asph, Asphd1, Asphd2, Asrgl1, Aste1, Asxl1, Atad2, Atad2b, Ate1, Atf6, Atf7, Atg13, Atg16l2, Atg5, Atl3, Atox1, Atp1b3,
Atp5f1e, Atp5mc2, Atp5mg, Atp5mj, Atp6v0a4, Atp6v1d, Atp8b2, Atr, Atrnl1, Atxn3, Atxn7l3b, AU040320, Aup1, Aurka, Axdnd1, Azin1, B230217C12Rik, B3galt1, B3galt6, B3gat1, B3gnt7, B4galnt4, Bacc1, Bag1, Bag4,
Bag5, Bahcc1, Bambi, Baz1b, Bbip1, Bbs5, Bbs7, Bbx, Bcat1, Bcl10, Bcl2l1, Bcl2l11, Bcl6, Bclaf1, Bdh2, Bhlhb9, Bicdl1, Birc2, Birc6, Blmh, Bloc1s1, Bloc1s3, Bltp3a, Bmpr1b, Bms1,
Bola1, Bop1, Borcs6, Bpnt1, Brat1, Brca1, Brd1, Brd10, Brd2, Brdt, Brf1, Brms1l, Brox, Brpf1, Brwd1, Bsdc1, Bst2, Btbd10, Btbd2, Btbd8, Btla, Btrc, Bud23, Bzw1, C2cd2,
C2cd4c, C2cd5, Cab39l, Cabin1, Cabyr, Cacna1a, Cacna1g, Cacna2d2, Cactin, Cacybp, Cadm1, Cadps2, Cage1, Calm1, Calm2, Calm3, Camk1d, Camkmt, Cant1, Cap1, Capn15, Caprin1, Capza1, Carf, Carm1,
Carmil3, Casc3, Castor2, Casz1, Catspere2, Cavin3, Cbfa2t2, Cbll1, Cbln3, Cbr3, Cbx1, Cbx5, Cc2d1b, Ccar1, Ccdc12, Ccdc126, Ccdc150, Ccdc157, Ccdc162, Ccdc18, Ccdc34, Ccdc57, Ccdc71l, Ccdc85b, Ccdc88a,
Ccdc88c, Ccdc9b, Ccn2, Ccna2, Ccnc, Ccnd1, Ccnd3, Ccnh, Ccnjl, Ccnk, Ccnl1, Ccno, Ccnt2, Ccpg1, Cct8, Cd2, Cd59b, Cd9, Cdc14a, Cdc14b, Cdc34, Cdc42bpb, Cdc42ep4, Cdc42se2, Cdc73,
Cdca3, Cdh1, Cdh10, Cdh2, Cdipt, Cdiptos, Cdk15, Cdk17, Cdk2ap1, Cdk5rap2, Cdk5rap3, Cdk8, Cdkl1, Cdkn2aip, Cdkn2d, Cdnf, Cdo1, Cds1, Cdt1, Cebpa, Celf2, Celf4, Celf6, Cemip, Cend1,
Cep112, Cep120, Cep131, Cep152, Cep290, Cep57, Cep63, Cep72, Cerkl, Cers1, Cers2, Cfap184, Cfap20, Cfap300, Cfap410, Cfap97, Cfl1, Chadl, Chchd1, Chchd2, Chchd7, Chd2, Chd3, Chd9, Cherp,
Chfr, Chka, Chmp3, Chmp5, Chmp7, Chordc1, Chst14, Chtf18, Chtop, Chuk, Ciao3, Cilk1, Cinp, Cip2a, Cipc, Cirbp, Cirsr, Cited2, Clasp1, Clcc1, Clcn2, Clcn4, Clcn6, Cldn11, Cldn34c1,
Cldn6, Clec2d, Clhc1, Clip1, Clpb, Clptm1, Clta, Cltc, Cmas, Cnn3, Cnnm2, Cnot1, Cnot10, Cnot12, Cnot3, Cnot6, Cnpy1, Cnst, Cntrl, Coa5, Coa8, Cog2, Coil, Col2a1, Commd1,
Commd10, Commd1b, Commd7, Comtd1, Cop1, Cops2, Cops4, Cops7a, Coq8a, Coro1a, Cox11, Cox16, Cox17, Cox18, Cox20, Cox5a, Cox5b, Cox5b-ps, Cox6c, Cox7a2, Cox7a2l, Cped1, Cplane1, Cpne9, Cpsf1,
Cpsf3, Cpsf4l, Cpz, Crbn, Crcp, Crebl2, Crebrf, Creld1, Creld2, Crem, Cript, Crk, Crocc, Crot, Crygn, Cryz, Cryzl1, Csgalnact1, Csmd3, Csnk1a1, Csnk1g2, Csnk1g3, Csnk2b, Csrp2, Cstf3,
Ctbp2, Ctdnep1, Ctdsp1, Ctdsp2, Ctdspl2, Ctr9, Ctsd, Ctsl, Cttnbp2, Cuedc1, Cul7, Cuta, Cwc25, Cxcl11, Cxxc4, Cyld, Cyp2s1, Cyth3, Czib, D5Ertd579e, Dab2, Dact3, Daglb, Dapk3, Dars1,
Daxx, Dbi, Dbil5, Dbr1, Dcaf10, Dcaf13, Dcaf17, Dcaf6, Dcakd, Dcbld2, Dcp1a, Dcph1, Dctn6, Dcun1d3, Dcun1d4, Ddr1, Ddx31, Ddx52, Ddx54, Ddx55, Ddx56, Degs1, Dele1, Dennd1a, Dennd2c,
Dennd4a, Dennd6b, Denr, Depdc5, Derl1, Desi1, Desi2, Dexi, Dgat1, Dgcr2, Dgcr8, Dgkz, Dglucy, Dguok, Dhrs7, Dhx16, Dhx29, Dhx30, Dhx32, Dhx35, Dhx37, Dhx8, Diaph1, Diaph3, Dimt1,
Dis3l, Disp3, Dkk1, Dll1, Dmap1, Dnah14, Dnah9, Dnai1, Dnai2, Dnai4, Dnai7, Dnaja1, Dnajb1, Dnajb11, Dnajb9, Dnajc1, Dnajc12, Dnajc14, Dnajc16, Dnajc17, Dnajc19, Dnajc30, Dnajc5, Dnali1, Dnase2a,
Dner, Dnm1l, Dnm2, Dnpep, Dnttip2, Dock4, Dok5, Dolpp1, Dot1l, Dpp6, Dppa2, Dppa5a, Dpy19l4, Drc8, Drg1, Dscam, Dsel, Dstyk, Dtl, Dtymk, Dus1l, Dus2, Dusp15, Dync1i2, Dynll1,
Dynlt1, Dyrk1a, Dyrk1b, Dzank1, Dzip3, Ebf4, Ebpl, Ecpas, Edem3, Eed, Eef1a1, Eef1akmt2, Eef1b2, Eef1g, Eeig1, Efhb, Egr2, Eif1, Eif2a, Eif2ak4, Eif2b2, Eif2b4, Eif2b5, Eif2s1, Eif3a,
Eif3d, Eif3j1, Eif4a1, Eif4b, Eif4g1, Eif4g2, Eif4g3, Eif5, Eif5a, Eif6, Elf3, Elk4, Elmo1, Elp2, Elp5, Elp6, Emc3, Emc4, Emc6, Emc7, Emsy, Endov, Enkur, Enoph1, Enpp2,
Entpd7, Ep300, Ep400, Epb41l5, Epc1, Epg5, Ephb3, Ephb6, Epm2aip1, Epo, Eprs1, Erbb3, Erc1, Ercc4, Ergic3, Erlec1, Ero1b, Erp44, Esco1, Esrp2, Esyt2, Etf1, Etfbkmt, Etfrf1, Etl4,
Etv1, Etv4, Etv5, Etv6, Evc2, Evi5, Evi5l, Exoc8, Exog, Exosc3, Eya1, Ezh2, F2r, Faap20, Fads1, Fads2, Fads6, Faf1, Fahd1, Fam110a, Fam120b, Fam131a, Fam135a, Fam168a, Fam169a,
Fam193a, Fam216a, Fam219a, Fam53a, Fam72a, Fam76b, Fam98a, Fam98b, Fancd2, Fancd2os, Fancm, Fasn, Fastk, Fastkd2, Fastkd3, Fat1, Fat4, Fau, Fbl, Fbln7, Fbrsl1, Fbxl19, Fbxl3, Fbxo24, Fbxo27,
Fbxo46, Fbxo6, Fbxo7, Fbxo9, Fbxw11, Fbxw2, Fbxw8, Fcho2, Fchsd2, Fcor, Fem1a, Fem1b, Ferry3, Fgd4, Fgfr1, Fgfr2, Fhdc1, Fhod1, Fign, Fignl1, Fip1l1, Fitm2, Fkbp2, Fkbp3, Fkbp5,
Fkbp8, Fmc1, Focad, Foxj3, Foxn3, Foxo6, Foxp1, Foxp4, Foxred1, Fra10ac1, Frg2f1, Frmd4b, Frmpd1, Fry, Fth1, Ftl1, Fubp3, Fundc1, Fus, Fv1, Fyn, Fyttd1, Fzd1, Fzd7, G2e3,
G3bp2, Gaa, Gab1, Gabarapl1, Gadd45a, Gadd45b, Gadd45g, Galk2, Galnt17, Galnt18, Gan, Gapvd1, Garem1, Gart, Gas1, Gatd3a, Gbf1, Gbp2, Gclm, Gcnt2, Gcnt4, Gcsh, Gde1, Gdf1, Gdpd1,
Gdpd5, Gemin4, Gemin5, Gemin6, Gen1, Get1, Get4, Gfpt2, Gfra1, Ggnbp1, Ggnbp2, Ggps1, Ggt7, Ggta1, Ghrh, Gid8, Gins4, Git1, Gjc1, Gk5, Glg1, Gli2, Gli3, Glis2, Glrx5,
Gls, Glul, Glyr1, Gm10447, Gm10715, Gm10717, Gm10718, Gm10719, Gm10720, Gm10722, Gm10801, Gm10964, Gm11042, Gm11168, Gm11175, Gm11627, Gm19426, Gm20390, Gm20518, Gm20695, Gm20715, Gm21738, Gm21974, Gm28043, Gm28047,
Gm28557, Gm28778, Gm29427, Gm29609, Gm2a, Gm42957, Gm5444, Gm5475, Gm7008, Gm9758, Gm9903, Gmeb2, Gmfb, Gmfg, Gnai2, Gnai3, Gnaq, Gnb2, Gne, Gng7, Gnl3, Gnpat, Gnpda2, Golim4, Golm2,
Gosr2, Got1, Gpalpp1, Gpank1, Gpatch1, Gpatch11, Gpatch8, Gphn, Gpld1, Gpn3, Gpr107, Gpr137c, Gpr155, Gpr17, Gpr19, Gpr21, Gpr45, Gpt2, Gpx4, Gpx8, Gramd1b, Grb7, Gria1, Gria2, Gria4,
Grid2ip, Grik2, Grk5, Grk6, Grn, Gse1, Gsk3b, Gspt1, Gss, Gstcd, Gstm1, Gsto1, Gstp1, Gstp3, Gstz1, Gsx1, Gtf2a1, Gtf2b, Gtf2h2, Gtf2h4, Gtf2h5, Gtf2i, Gtf2ird1, Gtf3c2, Gtf3c3,
Gtf3c4, Gtf3c6, Gtpbp10, Gtpbp2, Gtpbp8, Gtse1, H2-T24, H2ac11, H2ac13, H2ac15, H2ac18, H2ac22, H2ac23, H2ac4, H2ac6, H2ac7, H2ac8, H2aj, H2az1, H2bc18, H2bc21, H2bc22, H2bc3, H2bc4, H2bc7,
H3c2, Habp4, Hagh, Harbi1, Haspin, Hbp1, Hck, Hdac1, Hdac4, Hddc3, Hdgf, Hdgfl3, Hdhd2, Hdlbp, Hecw2, Herc2, Herpud1, Hes1, Hes5, Hes6, Hexim2, Hgh1, Hgs, Hint3, Hira,
Hist1h2ap, Hivep1, Hjurp, Hk2, Hk3, Hmces, Hmga1, Hmgb1, Hmgxb4, Hmox1, Hnrnpa1, Hnrnpa2b1, Hnrnpc, Hnrnpdl, Hnrnph3, Hnrnpk, Hnrnpll, Hnrnpr, Hnrnpu, Hnrnpul1, Hook3, Hr, Hs3st1, Hsd17b11, Hsd17b12,
Hsd17b7, Hsd3b7, Hsf1, Hsp90ab1, Hsp90b1, Hspa14, Hspa2, Hspa8, Hsph1, Htra2, Hus1, Hvcn1, Hyou1, Icmt, Idh3a, Idi1, Ier3ip1, Iffo2, Ifitm2, Ifitm7, Ifnar1, Ifrd1, Ift74, Ighv8-2, Ikzf4,
Il10rb, Il33, Il4ra, Il6st, Ilk, Immt, Impa1, Impa2, Impdh2, Inava, Ing1, Ing2, Ing3, Inhbb, Inip, Inka1, Inpp1, Inpp5e, Inpp5k, Insig2, Insr, Insyn1, Ints10, Ints12, Ints3,
Ints4, Ints7, Intu, Invs, Ip6k1, Ipo11, Ipo8, Iqcg, Irak1bp1, Irak3, Ireb2, Irgm1, Irgq, Irs2, Isca1, Iscu, Isg20, Ist1, Itga2b, Itga6, Itgav, Itgb1, Itgb1bp1, Itgb8, Itm2b,
Itprip, Itsn1, Izumo1r, Jag1, Jak3, Jakmip1, Jam2, Jam3, Jarid2, Jmjd1c, Jmjd6, Jun, Junb, Kank1, Kansl1l, Kansl3, Katnb1, Kazald1, Kcna2, Kcnab2, Kcnh5, Kcnh7, Kcnj16, Kcnj8, Kcnk12,
Kcnn2, Kcnq3, Kctd15, Kctd3, Kctd4, Kctd7, Kdm1b, Kdm3a, Kdm3b, Kdm4b, Kdm5b, Kdsr, Khdrbs1, Khdrbs2, Khnyn, Kif11, Kif20b, Kif23, Kif24, Kif5a, Kif9, Kifap3, Kifbp, Kifc5b, Kiss1r,
Kiz, Klc1, Klf11, Klf13, Klf7, Klhdc2, Klhl18, Klhl26, Klhl34, Klhl5, Kmt2e, Kmt5a, Kmt5b, Kmt5c, Knstrn, Kpna4, Kpnb1, Krabd3, Kxd1, L3hypdh, Lactb2, Lamtor1, Lap3, Laptm4b, Larp1,
Larp4, Larp7, Ldb1, Ldlr, Leprot, Letm1, Lfng, Lgr4, Lgr5, Lhfpl3, Limk1, Lims1, Lin37, Lin52, Lin7b, Lins1, Liph, Lman2, Lmbrd1, Lmbrd2, Lmo1, Lmo3, Lnpep, Lpp, Lratd1,
Lrba, Lrch4, Lrfn2, Lrfn5, Lrig2, Lrpap1, Lrrc14, Lrrc2, Lrrc20, Lrrc24, Lrrc27, Lrrc41, Lrrc4c, Lrrc61, Lrrc8c, Lrrcc1, Lrriq4, Lrrk2, Lrrtm1, Lrrtm3, Lsg1, Lsm1, Lsm2, Lsm4, Lsm8,
Ltbp1, Luc7l, Luc7l2, Lurap1, Ly6g6c, Lyrm1, Lyrm4, Lyrm7, Mafb, Mageb16, Mageb3, Magi2, Magi3, Maip1, Man1b1, Man1c1, Man2b2, Map1a, Map1b, Map1lc3b, Map2k7, Map3k12, Map3k14, Map3k2, Map4,
Mapda, Mapk1ip1l, Mapk7, Mapk8ip3, Mapkbp1, Mapre2, Mapre3, Marchf2, Marchf3, Mark3, Maskbp3, Mast3, Mastl, Matk, Matn4, Mbd3, Mbd5, Mbd6, Mblac2, Mbtps2, Mcm3ap, Mctp1, Mdc1, Mdga1, Mdga2,
Mdh1b, Mdm2, Mdm4, Me3, Med12l, Med18, Med21, Med25, Med26, Med28, Megf8, Mei4, Meis2, Men1, Metap1d, Mettl15, Mettl23, Mettl8, Mettl9, Mex3a, Mex3c, Mex3d, Mff, Mfge8, Mfng,
Mfsd11, Mfsd8, Mgat1, Mib2, Mid1ip1, Mien1, Mier1, Miip, Mindy1, Mis18bp1, Misp3, Mknk1, Mknk2, Mkrn1, Mlana, Mlec, Mlh1, Mlycd, Mmab, Mmd, Mms19, Mnat1, Mob3b, Mobp, Morc2a,
Morc3, Morf4l1, Morn1, Mospd3, Mpc2, Mphosph6, Mphosph9, Mpnd, Mppe1, Mpv17l2, Mpzl1, Mras, Mreg, Mrm2, Mroh6, Mrpl15, Mrpl17, Mrpl24, Mrpl36, Mrpl39, Mrpl4, Mrpl40, Mrpl41, Mrpl45, Mrpl47,
Mrpl49, Mrpl51, Mrpl54, Mrpl57, Mrps16, Mrps18b, Mrps22, Mrps28, Mrps31, Mrps33, Msh4, Msl2, Msl3l2, Msmo1, Mta2, Mtap, Mtch1, Mtcl1, Mterf1a, Mtf2, Mtfr1l, Mtfr2, Mtg1, Mthfd1, Mthfd1l,
Mthfr, Mthfsd, Mtmr14, Mtmr2, Mtmr4, Mto1, Mtor, Mtrex, Mtrr, Mttp, Mtus1, Mvd, Mvk, Mxd1, Mxd4, Myadm, Myadml2, Myc, Mycn, Myd88, Mydgf, Myh10, Myh14, Myl12a, Mymx,
Myo10, Myo6, Myo9a, N4bp2l1, N4bp2l2, Naa25, Naa35, Naa60, Nabp2, Nacc2, Nadk2, Naf1, Naga, Nanog, Napa, Napg, Nat9, Naxd, Nbea, Nbeal1, Nbr1, Ncald, Ncam1, Ncapd2, Ncbp2,
Ncbp2as2, Ncdn, Nckap1, Nckap5, Ncoa4, Ncoa7, Ndc80, Ndel1, Ndrg4, Ndufa1, Ndufa13, Ndufa5, Ndufb5, Ndufb8, Ndufb9, Ndufs1, Ndufs6, Ndufv1, Ndufv2, Necap1, Nedd4l, Nek11, Nek4, Nek7, Nelfb,
Nemp2, Neu1, Neurl1a, Neurl4, Nf1, Nfasc, Nfat5, Nfatc2, Nfia, Nfkb2, Nfkbib, Nfs1, Nfya, Nherf1, Nhlrc3, Nhsl1, Nid2, Nipsnap1, Nipsnap3b, Nkain3, Nkiras1, Nkiras2, Nkx3-1, Nle1, Nlgn2,
Nlk, Nme1, Nme2, Nme5, Nme6, Nmral1, Nmt1, Nmt2, Nol11, Nol12, Nop53, Notch1, Noxo1, Npc1, Nphp3, Nphp4, Nr1d1, Nr2c2, Nr5a2, Nr6a1, Nradd, Nrm, Nrxn2, Nsfl1c, Nsg2,
Nsmce2, Nsmce3, Nsmce4a, Nsrp1, Nsun2, Nt5c3, Nt5e, Ntmt1, Ntn1, Nubp1, Nubp2, Nucleolin, Nudt2, Nudt6, Nudt8, Nufip1, Nup153, Nup214, Nup35, Nup50, Nup54, Nup88, Nupr2, Nus1, Oard1,
Oat, Oaz2, Obi1, Ocel1, Ociad1, Ocrl, Odad3, Odad4, Odf2, Odf2l, Odr4, Oga, Ogfod2, Ogg1, Olfml3, Olig1, Olig2, Oma1, Oplah, Orc5, Ormdl1, Osbp, Osbpl3, Osbpl6, Oser1,
Osgep, Otud4, Otud6b, Otud7b, Otulin, Oxct1, Oxr1, P4ha1, Pa2g4, Pabpc5, Pacrg, Pafah1b1, Pafah2, Pagr1b, Paics, Paip2, Pank1, Pank3, Panx1, Papss1, Paqr8, Park7, Parp16, Parp2, Pax6,
Paxbp1, Pbld1, Pbld2, Pbrm1, Pbx4, Pcbp2, Pcca, Pcdh17, Pcdh19, Pcdh7, Pcdh9, Pcdhga5, Pcdhga9, Pcdhgc3, Pcm1, Pcmt1, Pcmtd1, Pcna, Pcsk4, Pcsk5, Pcx, Pcyox1, Pcyt2, Pdcd2l, Pdcd4,
Pde10a, Pde1b, Pde4b, Pde4d, Pde4dip, Pde7a, Pdgfa, Pdgfra, Pdhx, Pdia5, Pdk1, Pdk4, Pdlim5, Pdp1, Pdzd2, Peli1, Per1, Per2, Pex1, Pex10, Pex11b, Pex13, Pex3, Pfdn5, Pfkfb2,
Pfkfb4, Pfkl, Pfkm, Pfn4, Pgap4, Pgbd5, Pgp, Pgpep1, Phax, Pheta1, Pheta2, Phf19, Phf21b, Phf23, Phf5a, Phip, Phldb1, Pi4ka, Pias1, Pias3, Pierce2, Pigb, Pigc, Pigf, Pigg,
Pigl, Pigq, Pigyl, Pigz, Pik3c2a, Pik3ca, Pik3cb, Pik3cd, Pik3r2, Pik3r3, Pin1, Pip4k2a, Pip4p1, Pip4p2, Pitpnc1, Pja2, Pkd1, Pkd1l1, Pkia, Pkm, Pknox2, Plag1, Plau, Plcxd1, Plcxd2,
Pld1, Plekha5, Plekha7, Plekhb1, Plekhg2, Plekhm1, Plk4, Plod1, Plpp3, Plscr3, Plxna2, Pm20d2, Pms1, Pnisr, Pnkd, Pnma2, Pnma8b, Pnn, Pnpla2, Pnpla7, Pnrc1, Poc5, Pole4, Polg2, Poli,
Polr1b, Polr2a, Polr2h, Polr2i, Polr3e, Polr3f, Polr3g, Polr3h, Polr3k, Pomt1, Porcn, Pot1a, Pou3f3, Ppat, Ppdpf, Ppfia3, Ppid, Ppie, Ppih, Ppm1a, Ppm1e, Ppm1l, Ppp1cb, Ppp1cc, Ppp1r10,
Ppp1r12a, Ppp1r12b, Ppp1r15b, Ppp1r16b, Ppp1r35, Ppp1r37, Ppp1r8, Ppp1r9a, Ppp2r2b, Ppp2r3d, Ppp2r5d, Ppp2r5e, Ppp3ca, Ppp4r3b, Ppp6r1, Prdm1, Prdm14, Prdm9, Prdx1, Prdx5, Prepl, Prickle2, Prkab1, Prkacb, Prkce,
Prkci, Prkcq, Prkcsh, Prkn, Prmt5, Prmt7, Procr, Prodh, Proser1, Prpf19, Prpf3, Prpf31, Prpf38b, Prpf4b, Prr11, Prr13, Prr18, Prrc2a, Prrt1b, Prrt3, Prss36, Prune2, Prxl2a, Psma1, Psmb6,
Psmb9, Psmc1, Psmd12, Psmd2, Psmd3, Psmd9, Psme2, Psmg1, Ptdss2, Ptf1a, Ptger4, Ptk7, Ptma, Ptpa, Ptpn1, Ptpn13, Ptpn3, Ptpn4, Ptpn6, Ptprd, Ptprk, Ptprm, Pttg1, Pttg1ip, Pum3,
Pus10, Pycard, Pycr2, Pygb, Pygo2, Pym1, Qars1, Qsox1, R3hcc1, R3hdm4, Rab10, Rab12, Rab18, Rab1a, Rab22a, Rab33b, Rab34, Rab3a, Rab3gap2, Rab40c, Rab5a, Rab5if, Rab8a, Rabep2, Rabgap1,
Rabgap1l, Rac1, Rad23b, Rad51ap1, Rad9b, Rai14, Ralgds, Ramacl, Ranbp1, Ranbp10, Ranbp2, Rangap1, Rap2a, Rap2c, Rapgef2, Rarb, Rasa1, Rasal2, Rassf1, Raver1, Rbbp4, Rbbp8nl, Rbck1, Rbfox2, Rbl1,
Rbl2, Rbm25, Rbm39, Rbm45, Rbm47, Rbm48, Rbm5, Rbm6, Rbpj, Rbsn, Rbx1, Rc3h1, Rcan1, Rcc1, Rcor1, Rcor2, Rdh10, Rdh5, Recql4, Reep6, Relch, Reps1, Rer1, Rere, Rerg,
Retreg3, Rev1, Rex1bd, Rfesd, Rfx3, Rgl1, Rgl2, Rgmb, Rheb, Rhoa, Rhob, Rhobtb2, Rhobtb3, Rhof, Rif1, Rilp, Rin2, Ripk1, Rita1, Rlim, Rmdn1, Rmi1, Rmnd1, Rmp64, Rnase1,
Rnaseh1, Rnasel, Rnf111, Rnf113a1, Rnf114, Rnf122, Rnf126, Rnf13, Rnf138, Rnf14, Rnf157, Rnf167, Rnf170, Rnf182, Rnf185, Rnf31, Rnf38, Rnf41, Rnf44, Rnf8, Rnft2, Rnpc3, Ro60, Rogdi, Romo1,
Ropn1l, Rpa1, Rpain, Rpap1, Rpe, Rpl10a, Rpl13a, Rpl15, Rpl26, Rpl27, Rpl29, Rpl35a, Rpl36, Rpl37, Rpl5, Rpl7, Rplp2, Rpn2, Rpp14, Rprd1b, Rprd2, Rps12, Rps13, Rps2, Rps23,
Rps23rg1, Rps26, Rps27a, Rps27l, Rps3a1, Rps6ka5, Rps6kb2, Rptor, Rpusd1, Rraga, Rragc, Rras, Rras2, Rrbp1, Rrm2, Rrm2b, Rrp8, Rsad1, Rsbn1, Rsf1, Rtkn, Rtl5, Rtn4, Rubcn, Rwdd1,
Rwdd2b, Rwdd4a, Rybp, Sacs, Sae1, Safb, Safb2, Samhd1, Sar1a, Sarm1, Sart1, Sart3, Sass6, Satb1, Sbno1, Scaf4, Scaf8, Scamp1, Scarb1, Scd2, Scfd1, Scg3, Scg5, Scly, Sco1,
Scp2, Scpep1, Scrib, Scrn2, Scrn3, Scyl2, Sde2, Sdf2l1, Sdf4, Sdhb, Sdhc, Sec16a, Sec22a, Sec23a, Sec23b, Sec62, Selenop, Sema3d, Sema4b, Sema4c, Sema6a, Senp1, Senp8, Septin2, Septin7,
Serac1, Serf2, Serinc1, Serp1, Serpina3i, Serpinb6a, Serpinb9, Serpinb9b, Sertad1, Sertad3, Setbp1, Setd1a, Setd3, Setd5, Setd7, Setdb2, Sez6l, Sez6l2, Sf1, Sf3a1, Sf3a2, Sfi1, Sfrp2, Sgms1, Sgo1,
Sh3d19, Sh3gl1, Sh3rf1, Sh3yl1, Shb, Shc4, Shisa2, Shmt1, Shoc2, Shroom1, Shroom2, Siae, Sigmar1, Sinhcaf, Sirt2, Ska1, Ska2, Ska3, Ski, Skp1, Skp2, Slain2, Slbp, Slc11a2, Slc12a6,
Slc12a9, Slc16a13, Slc16a4, Slc16a6, Slc17a5, Slc18b1, Slc19a2, Slc19a3, Slc1a4, Slc20a1, Slc22a4, Slc25a1, Slc25a10, Slc25a11, Slc25a16, Slc25a19, Slc25a23, Slc25a25, Slc25a29, Slc25a3, Slc25a30, Slc25a32, Slc25a35, Slc25a39, Slc25a40,
Slc25a42, Slc27a2, Slc2a12, Slc2a13, Slc2a6, Slc2a8, Slc33a1, Slc35a1, Slc35b2, Slc35b4, Slc35g2, Slc35h1, Slc37a4, Slc38a12, Slc38a6, Slc39a6, Slc40a1, Slc43a2, Slc46a1, Slc4a11, Slc5a11, Slc60a2a, Slc60a2c, Slc61a1, Slc6a6,
Slc7a3, Slc7a6os, Slc7a7, Slc9a1, Slc9a2, Slc9a5, Slitrk3, Slpi, Smarca4, Smarca5, Smarcc1, Smarcd2, Smc3, Smc6, Smchd1, Smdt1, Smg7, Smg8, Smim12, Smim13, Smim8, Smpd3, Smyd4, Snai2, Snap29,
Snapc3, Snapc4, Snd1, Snip1, Snrnp40, Snrnp70, Snrpa, Snupn, Snx1, Snx11, Snx13, Snx17, Snx19, Snx21, Snx27, Snx33, Sod1, Son, Sorbs2, Sos1, Sox11, Sox12, Sox4, Sox5, Sox6,
Sp3, Sp4, Spa17, Spaca6, Spcs3, Spic, Spindoc, Spink1, Spp1, Spred2, Spring1, Sprtn, Spry1, Spry2, Spry4, Spryd7, Spsb3, Spta1, Sptbn1, Sptbn4, Sptlc2, Srcap, Srd5a1, Srd5a3, Srebf1,
Srgap2, Srgap3, Srp19, Srpra, Srrm2, Srrm3, Srsf1, Srsf2, Srsf6, Ssbp1, Ssbp2, Ssr2, Ssr3, St13, St3gal2, St3gal6, St7, St7l, Stam, Stard3, Stard4, Stard7, Stat3, Stk25, Stk32c,
Stk35, Stk38, Stmn1, Stoml2, Strip2, Strn3, Stt3a, Stt3b, Stub1, Stx16, Stxbp4, Stxbp5l, Styk1, Sub1, Suco, Sulf1, Sumf1, Sumo3, Sun1, Supv3l1, Surf6, Syncrip, Syne4, Syvn1, Tab1,
Tab3, Tacc3, Tada2b, Taf12, Taf3, Taf4b, Taok2, Tap1, Tarbp2, Tasor, Tasor2, Tatdn1, Tax1bp1, Tax1bp3, Tbc1d10a, Tbc1d10b, Tbc1d13, Tbc1d14, Tbc1d19, Tbc1d2, Tbc1d22b, Tbc1d31, Tbc1d4, Tbc1d8b, Tbc1d9,
Tbccd1, Tbcd, Tbck, Tbl2, Tbpl1, Tbrg1, Tbx3, Tcaf1, Tcea1, Tcerg1, Tcf25, Tcf3, Tcf4, Tchp, Tcof1, Tcta, Tcte2, Tdg, Tdh, Tdrkh, Tecpr1, Tecpr2, Tecr, Tef, Tenm2,
Tent2, Tesmin, Tex10, Tex14, Tex261, Tfam, Tfb2m, Tfdp2, Tfeb, Tfg, Tfpt, Tgif1, Thap2, Thap7, Thbs3, Them6, Themis, Thnsl1, Thop1, Thrap3, Thumpd2, Tigd2, Tigd3, Timm13, Timm17a,
Timm21, Timm50, Timp3, Timp4, Tinagl1, Tjp2, Tkt, Tlcd1, Tle1, Tle4, Tln1, Tln2, Tm4sf5, Tm9sf2, Tmbim1, Tmbim4, Tmcc1, Tmed2, Tmed3, Tmeff2, Tmem11, Tmem129, Tmem132a, Tmem132e, Tmem154,
Tmem167b, Tmem168, Tmem170, Tmem179, Tmem183a, Tmem185b, Tmem217, Tmem220, Tmem222, Tmem237, Tmem242, Tmem256, Tmem267, Tmem39a, Tmem39b, Tmem41b, Tmem79, Tmem87b, Tmem97, Tmtc3, Tnfrsf9, Tnpo1, Tnrc18, Tnrc6a, Tnrc6b,
Tnrc6c, Tns3, Tomm40, Tomm5, Tor1aip1, Tor1aip2, Tor3a, Tpd52, Tpd52l1, Tpd52l2, Tpm1, Tpm3, Tpmt, Tpr, Tpra1, Tpst2, Tpt1, Trak2, Tram1, Tram1l1, Tram2, Trappc11, Trappc2b, Trappc3, Trappc6a,
Trappc8, Trdmt1, Trex1, Trib2, Trim34a, Trim36, Trim41, Trim44, Trim45, Trim68, Trim9, Trio, Trip11, Trmo, Trmt10a, Trmt112, Trmt13, Trmt2a, Trmt5, Trp53, Trp53bp1, Trp53rka, Trpm8, Trrap, Tsc1,
Tsc22d1, Tsc22d4, Tsfm, Tsnaxip1, Tspyl2, Tssc4, Tstd1, Ttc14, Ttc19, Ttc23, Ttc32, Ttc34, Ttc41, Ttc9b, Tti1, Ttll12, Ttll13, Ttll3, Ttn, Tubg1, Tubgcp2, Tvp23b, Txlna, Txn2, Txndc11,
Txndc16, Txndc17, Txnip, Tyro3, Tyw3, Tyw5, Tzmp1, U2surp, Uap1, Uba2, Uba3, Ubac2, Ubald1, Ubald2, Ubb, Ubc, Ube2d3, Ube2e1, Ube2g1, Ube2j2, Ube2l6, Ube2q1, Ube2z, Ube3a, Ube3d,
Ube4b, Ubl3, Ubl7, Ubn1, Ubr1, Ubtd1, Ubxn7, Ubxn8, Uchl5, Uckl1, Ufl1, Uhrf2, Unc45a, Unc50, Unc79, Ung, Upf3a, Upp1, Uqcc6, Uqcrb, Uqcrh, Urgcp, Usb1, Usp1, Usp19,
Usp2, Usp20, Usp21, Usp28, Usp32, Usp34, Usp37, Usp38, Usp42, Usp44, Usp46, Usp5, Usp6nl, Usp8, Uspl1, Utp14b, Utp3, Uty, Uvssa, Vamp3, Vamp4, Vangl1, Vapa, Vasp, Vcan,
Vcl, Vdac1, Vdac3, Vegfa, Vhl, Vkorc1, Vmp1, Vps16, Vps26b, Vps26c, Vps28, Vps29, Vps36, Vps8, Vrk3, Vti1a, Vti1b, Vwa5b2, Vwc2, Wars1, Washc5, Wasl, Wbp11, Wbp2, Wdfy2,
Wdfy3, Wdr11, Wdr12, Wdr19, Wdr25, Wdr47, Wdr6, Wdr70, Wdr75, Wdr95, Wdtc1, Wfs1, Wipf2, Wipi1, Wls, Wrap53, Wrap73, Wsb2, Wwox, Xaf1, Xkr4, Xkr5, Xpa, Xpnpep1, Xpnpep3,
Xpo1, Xpot, Xrcc5, Xrcc6, Yap1, Yjefn3, Yme1l1, Ypel2, Ypel3, Ypel5, Ywhab, Ywhae, Ywhaq, Yy1, Yy2, Zbed4, Zbtb18, Zbtb20, Zbtb26, Zbtb38, Zbtb45, Zbtb5, Zbtb6, Zbtb7b, Zbtb8a,
Zbtb8os, Zbtb9, Zc3h3, Zc3h4, Zc3h6, Zc3hav1, Zc3hc1, Zc4h2, Zcchc17, Zcchc2, Zcchc3, Zcchc8, Zdhhc12, Zdhhc20, Zdhhc6, Zer1, Zfc3h1, Zfp128, Zfp143, Zfp148, Zfp213, Zfp217, Zfp260, Zfp277, Zfp281,
Zfp282, Zfp3, Zfp30, Zfp319, Zfp329, Zfp335, Zfp346, Zfp36l1, Zfp36l2, Zfp382, Zfp398, Zfp408, Zfp41, Zfp444, Zfp472, Zfp473, Zfp493, Zfp51, Zfp511, Zfp532, Zfp553, Zfp560, Zfp568, Zfp57, Zfp574,
Zfp583, Zfp597, Zfp607b, Zfp609, Zfp619, Zfp62, Zfp637, Zfp638, Zfp652, Zfp667, Zfp668, Zfp68, Zfp696, Zfp697, Zfp703, Zfp704, Zfp708, Zfp719, Zfp771, Zfp787, Zfp788, Zfp791, Zfp809, Zfp82, Zfp865,
Zfp871, Zfp90, Zfp94, Zfp958, Zfp960, Zfpm1, Zfyve1, Zfyve19, Zfyve27, Zgpat, Zgrf1, Zmym3, Zmym6, Zmynd8, Znhit6, Znrf1, Zp3, Zranb1, Zranb2, Zranb3, Zscan21, Zswim1, Zswim4, Zswim6, Zw10,
Zxdc, Zyx
